Organism: Caenorhabditis elegans
Source: WormCat

Genes (58):
srt-1, srt-11, srt-12, srt-13, srt-14, srt-15, srt-16, srt-17, srt-18, srt-19, srt-20, srt-22, srt-23, srt-24, srt-27, srt-28, srt-29, srt-3, srt-30, srt-31, srt-32, srt-33, srt-34, srt-35, srt-36,
srt-37, srt-38, srt-39, srt-4, srt-40, srt-41, srt-43, srt-44, srt-45, srt-47, srt-48, srt-49, srt-5, srt-52, srt-53, srt-54, srt-55, srt-56, srt-59, srt-6, srt-61, srt-62, srt-63, srt-64, srt-65,
srt-67, srt-68, srt-69, srt-7, srt-70, srt-73, srt-74, srt-8

Category: Transmembrane protein: seven transmembrane receptor: srt
